Organism: Homo sapiens
Source: GTRD 20.06 (part 3 of 3)
Method: at least one ChIP-seq meta-cluster of the factor in the promoter, -1000 to +100 bp from the transcription start site

Bound genes, continued:
BCAS4, ENSG00000224728, DHTKD1, MRPS14, AKAP1-DT, ETF1, RPS3A, DMAP1, CCDC88C-DT, ENSG00000230024, ZCCHC4, SP100, ZNF354B, ENSG00000262633, LRP11-AS1, ENSG00000268400, DNAJC18, AC144450.1, LINC01586, TBC1D2, ATP5MF, NDUFA13, NEURL1, SNORD12C, PAIP1,
STK36, SNHG20, SERPINI1, BUD31, SMIM35, COL17A1, STYXL2, ENSG00000259080, ARHGEF11, TRIB3, RPLP2, ELOVL5, C21orf91, ZGRF1, PCAT7, CHTF8, TMEM131L, IPO13, AC242426.2, MYL6B, DTD1, RUSF1-DT, H2AC25, ENSG00000248621, CIAO1,
TCP11L2, FAM217B, DCXR-DT, AC112219.2, LRP8, GUF1, RPL26L1, KCTD15, UCHL5, LOC105370921, ENSG00000267261, KRR1, LRATD2, ZFP64, GRAMD1C, VPS37C, ENSG00000262879, R3HCC1L, MTF2, STIP1, PSMC3IP, TSKU-AS1, RAB11B-AS1, MESD, NOP35P1,
THUMPD3-AS1, RAD21, NSUN2, MIR5091, ENSG00000213904, TMEM42, C10orf71, TBC1D15, TTC7B, MAPKAPK5-AS1, HEATR1, DENND2D, SPTBN4, GMPPA, AC078776.1, ANKRD13D, TSNAX-DISC1, INSIG2, LOC646012, ENSG00000258316, ENSG00000254079, DPAGT1, KCNK6, VPS37B, RPAP1,
CCDC88C, RPPH1, TMEM219, ZFP90, ATAD3A, GIT1, ZNF431, ZC3H6, AL355482.1, RSL1D1, UHMK1, BRK1, ZNF843, SMIM36, RPS26, ZSCAN21, DNAJC27, ZNF765, ENSG00000267280, RAB27B, PDE11A, PDCD11, ENSG00000250815, ENSG00000279126, CHEK2P2,
TMEM258, C16orf46-AS1, ABL1, SLC17A8, ARMH1, ZNRD2, ENSG00000273674, CSPP1, CFL1, DPH3, IGHMBP2, ZNF394, AC011773.1, ENSG00000270332, ENSG00000223635, NUP54, TP53INP2, ZP2, ITGAV, MRPL38, AC012313.9, CRYBG1, AC011005.4, CA13, FRRS1L,
ENSG00000233328, ODR4, ENSG00000273217, KSR1, KAT8, CNTROB, FBXW2, SLC26A5, EEF1B2, MROH1, XTBD1, MON2, KMT2C, PITHD1, UBQLN1-AS1, SPRTN, RHPN1, LINC00922, BCO1, YJU2B, SMIM7, MTRF1, SNX15, AC015795.1, SREBF1,
ZNF511-PRAP1, ABCB10, CTBS, NIPAL2, FNBP1, IL9R, TFR2, KLF6, ECH1, FOXM1, KNDC1, SLC51B, AC133550.3, PLA1A, PGAP3, RPS15, ENSG00000141979, TEX22, ENSG00000259867, LOC124906712, ENSG00000261774, FAM131A, PLCXD2, ENSG00000246334, ENSG00000228485,
ZBTB7A, SMNDC1, ZBED8, AC090049.1, ZFP69B, FCRL4, ATG4B, DDX42, PLA2G15, AL138831.2, UTP11, ZNF121, ENSG00000233827, BOD1, RAD17, ROCK2, METTL22, GVQW3, SLC16A6, KAZALD1-DT, NACA, PCED1B, FGFR4, CDH26, SETX,
ENSG00000228340, RAD1, ASNS, GIGYF2, RNF130, TRAF3, AC012150.1, TMEM184B, HAUS8, ZNF416, RGMB, CEP15, RAB33B, COQ6, TMEM179B, BRCA1, NOL10, BRPF1, EDIL3, AC245100.1, MOV10, LINC01128, LMNA, LARGE1-AS1, XPA,
NKILA, PIGV, ENSG00000232851, P2RY6, ENSG00000249410, ENSG00000247324, LSG1, AC007996.1, CISH, CHRNB4, AP1G1, LOC105370409, RNF121, ORAI3, SUMO4, TGS1, CDC37L1-DT, LACTB2, CDK11A, PEX11A, RPL10P13, VEPH1, UBE2E2, ENSG00000268186, MIR8074,
KRT18P61, CEP57L1, GHRL, ENSG00000237021, SMARCD2, RNA5SP531, ZBED11, ENSG00000270982, ANKRD39, PCDHGA7, FANCI, PEG10, SFXN1, TAMM41, VPS28, CMPK1P2, KDM3A, COX4I1, HIPK3, HNRNPAB, SMC1A, NES, EPDR1, KIAA1191, PHF1,
NQO1-DT, STRN4, ZHX3, RBPJ, PMEPA1, GYG1, TMEM170A, GRM8, DOP1A, EBAG9, GPSM3, ENSG00000256861, OPRM1, LRP6, SMG7, FOXA1, RN7SL649P, FLT3LG, SMARCA5, RPL30, AL139288.1, CPA4, HRNR, MORF4L2, LMX1B,
PATL2, GPR137, RRS1, RAPGEF6, CT75, LOC391713, ENSG00000226604, CEMIP2, FABP5P3, PDIA6, DNAJB14, LOC102723305, GALM, ENSG00000241879, LOC124901355, ENSG00000254380, FAM120AOS, RGS20, NEAT1, MIS12, LITAF, ERP44, LMBR1L, CNOT4P1, ZNF646,
COL14A1, GLIPR2, TOX, SNED1, SLC60A2, PARP2, SMIM26, RAD9B, DIS3, UXT, ENSG00000229291, TMEM128, ENSG00000271361, IGBP1C, C11orf52, C2CD2L, ENSG00000167807, IGBP1, LSM5, TRNP1, ENSG00000274874, RAD51, PRKAB1-AS1, DDX59, NIFK-AS1,
SP2, MTERF3, SPOPL, RPS16, DDB2, RNF181, ATRAID, DNAJC25, SMURF2, AGBL5-AS1, FAM234A, ZNF876P, DMXL2, DNAAF1, OXA1L, BAK1, FRYL, PPP2R5E, VPS8, SMIM45, NAA50, RNF34, ALG2, ENSG00000224897, TMEM268,
NUDCD1, TPTE, TNRC6C, ABCB8, ENSG00000226912, TNC, C2CD3, CFAP206, LOC105369728, PBDC1, RPA1, MTERF1, ENSG00000176222, AC078820.1, LIFR, CYBC1, LINC02453, IGF2BP3, ELMO3, ENSG00000251131, ZNF221, MTX1, AL158152.2, BBIP1P1, CSGALNACT2-DT,
CHD8, HSPD1, BRPF3, RASA2, SGSM3, ENSG00000250332, DPEP2, NOB1, C9, TRAPPC9, CUL3, ENSG00000260608, ZFAS1, LPAR1, TDRD9, PIGN, ENSG00000283627, FIRRM, ENSG00000235967, ARHGEF25, SUFU, ZNF710, ZNF302, NECTIN2, AGK,
UBAP1L, HSBP1, GZMA, SRRM5, ENSG00000255508, COP1, CASC11, FUS, APRT, GNB5, KLC2, PPP1R14A, REG4, PCF11, THPO, MKKS, ENSG00000120341, AC234778.2, AVPR1B-DT, BRSK1, DDX18, PPIL4, AL356859.1, ZNF354C, AURKA,
ALS2, APBB1, CYP3A5, MYO6, LOC105370489, AKAP7, PPP6C, ADARB2, UBL7, IARS2P1, AC108868.1, DYRK1B, MIR587, RN7SL448P, BBLN, SCARB1, MUC5B, ENSG00000248275, HERC6, LINC02889, HCN3, CGGBP1, ZNF564, RABGGTA, PRTG,
LOC101927702, GSDMD, SNX19, SKOR2, SLC7A5, TIMM21, SYN1, PSMC2, LINC02112, ZNF570, COQ4, SLC25A19, FAM234B, CYP11A1, SLC61A1, IL5RA, MC1R, AC108002.1, TNFRSF10B, PRKCB, RNU6ATAC, SLC12A5, LOC100422549, CREM, IDH3A,
ENSG00000111780, ENSG00000272523, CABP1-DT, AL138760.1, CHEK1, RAC1, IFI16, ENSG00000258924, ENSG00000282501, SNORD48, MRPL57, DCLRE1C, MOAP1, KCNG4, LINC01978, IL18R1, PDE7B-AS1, CFAP52, NUP43, ATP1A1-AS1, ELOC, CENPT, DNASE1, COPS5, DUS1L,
NPHS1, PCDHA5, CLNS1A, ENSG00000253549, TMEM9B, SUCLA2, TYW1B, MIR4727, AC022113.1, IQANK1, ZNF774, MORC3, DZIP3, LINC01535, RBM39, IL17RD, CCP110, SLC22A7, C8orf58, TSPAN4, COXFA4, CENPX, TMEM18, RASSF3-AS1, Z98752.4,
CACYBP, GALT, GPR158, FBXL5, GZMK, MYOF, ATP13A4, SLC25A6, EIF4A1, ENSG00000230739, TMEM11, AL035420.3, PSMG2, STS, UROS, ENSG00000180385, SEC61B, UQCRB, IGLV5-45, USP15, SLC8B1, HMGN1P10, PPP1R13L, PRPF18, TMEM109,
SMYD3, GALNT14, DAZAP2, GTF3C4, ENSG00000250962, ZCCHC8, PIP4K2C, AP000426.1, CEP72, REV1, GTPBP4, GTF3A, CAPZB, ENSG00000271086, JTB, PRKCG, MIGA2, SRFBP1, SLC6A16, C17orf58, HLA-DQA1, AL022323.4, NCOA3, MIRLET7IHG, NQO2,
AC008686.1, ENSG00000144785, LOC122526780, LOC107984970, AC108058.1, APPBP2, ABLIM1, TRIM68, AL157904.1, MIB1, AC084211.1, CRYM, TMEM248, GLTPD2, ENSG00000225880, DAGLB, MRAS, TMEM53, RNU6-1203P, BLTP2, RNF213-AS1, CTSE, NBR1, CABP2, ZNF473,
HDGFL3, RERG, H2BC12, FLT3, MINDY1, ENSG00000214301, AC011374.1, ENSG00000230849, RNU6-431P, GTPBP8, ACP6, COG3, ENSG00000279901, FMC1, ENSG00000254706, HNRNPUL2-BSCL2, ANXA2, MTLN, MRPS16, VRK1, PRKD2, TBC1D3P1, AC027801.1, DLST, NIPA1,
LOC105372165, LOC105372988, ZDHHC23, LINC00240, C19orf53, DUSP6, AC145285.3, AC020978.4, SH3TC2, ENSG00000260498, FLII, SHISA5, ENSG00000245059, MAPKAPK5, IMP3, AC008735.1, ANO4, MATN4, SYT17, INTS14, FAM3A, FASTKD4, THAP4, RASGRF1, PSMB9,
AL392172.1, ENSG00000272869, ZNF747, PTEN, ISG20L2, AC079313.2, ENSG00000255606, SCAMP5, TTLL5, LOC105379030, PRPF4, RNF43, ALKBH4, ENSG00000275069, BCL2L1, ENSG00000267314, PLA2R1, COA1, CRACDL, TPM3P9, PARP10, ZNF721, SLC48A1, LOC647132, ENSG00000264066,
AC242426.3, H3Y1, GRHL2-DT, ENSG00000258653, GORASP2, FANCM, MRPS23, DNAJC9-AS1, AC114956.1, LATS1, MINCR, ZNF175, GOLGB1, RPS13P8, SLC27A4, SDC2, ANGPTL6, ENSG00000228076, ADCY3, RMND5A, CSNK1A1, SLC25A4, TLE1, MINAR1, ENSG00000271443,
LINC00879, ANKRD11, HNRNPL, ENSG00000267113, SFMBT1, FAM228B, LOC101928893, TRBV19, PAQR9-AS1, ENSG00000271991, PEX39, AC254629.1, KCNS3, PREX1, LOC646804, MGAT4B, ARCN1, SPATA2, CDR2-DT, PET100, HSPA9, CASKIN2, CHRM1-AS1, AL031665.2, DDX11-AS1,
CFAP298, MOGS, INTS2, CSHL1, RPL36, NDUFAF6, HSPA5, ATF7-NPFF, RASEF, EFTUD2, RB1, TAB3, VMAC, SGMS1, ACSS3, NECTIN1, LOC100507053, TSKU, THAP8, TBC1D30, CAMTA2, ENSG00000266943, ENSG00000270344, LOC101927040, TBC1D17,
WDCP, CCDC125, INTS1, AL161729.2, TSNAXIP1, ENSG00000272273, MARCHF5, MBD6, AC112220.2, CSNK2B, DDX19B, ENSG00000258658, TMEM60, ZNF594, THAP12P3, AC079610.1, ENSG00000186448, PARK7, RAD23A, SUGT1P3, TAF13, NADK2, TPRKBP2, BACE1, GABRR1,
CLTC, OR13C1P, ACP2, SPART-AS1, COMMD2, ENSG00000249740, SNORD116-7, MED23, FRG1BP, MIR4790, TIFA, TRNAU1AP, SLC35C1, GFI1B, ZNF563, GNB1L, TCTN1, MACROD1, PRP4K, SAMD10, PLA2G12B, PCM1, ENSG00000215154, ZNF165, RSRP1,
HEPH, HNMT, BOLA1, HIBADH, TNFSF13B, ENSG00000237637, KPNA4, ENSG00000228265, RBM28, RSBN1, ZNF233, CAPNS1, WDR31, BTBD3-AS1, URI1, TOE1, ENSG00000224040, CRYZL1, RNU7-54P, AGAP1, AC099541.1, MFRP, DDX19A-DT, PIERCE2, ENSG00000279190,
TMEM41A, ENSG00000253172, KBTBD8, PTRH2, COIL, LRR1, GCA, POT1, ENSG00000275630, ENOPH1, EPS8, CENPU, ENSG00000279500, MTUS1, SERBP1, EIF4E1B, ADAMTS7, LMF1, SAMD4A, ENSG00000256221, ENSG00000197536, LINC02652, ENSG00000258728, MTG2, CITED2,
LOC124900339, NPDC1, ENSG00000260233, UPF2, SLX4IP, TRIM59, EMBP1, RFC5, AC087477.5, ERBB3, SUPT5H, STT3A-AS1, CWC27, ATP5MC3, PLAC8, LACC1, EXOSC3, RXYLT1, ADCK1, EHHADH, PLEKHG2, USF1, AC017083.1, TYW1, EEF1AKMT3,
TNPO3, UBA7, ZNF611, CCZ1P1, GATAD1, APOLD1, ENSG00000205794, LAMTOR4, TRAV8-3, ZNF281, UQCR10, ENSG00000213061, AC074286.1, ZSCAN18, FAM3D, SGO2, INPP4B, KYAT3, EVA1A-AS, C10orf88, GPATCH4, ENSG00000197912, MRPL42, TMEM65, SLF2,
LINC00933, NBPF12, WNT5A, ZNF572, ZNF276, PSMD12, RN7SKP92, TDRD7, AC125494.1, ENSG00000253582, ENSG00000246889, CDC123, RABEP2, IKBKB-DT, COPS4, ARID4B, ENSG00000144455, SNRPD3, UQCC6, AKAP1, ENSG00000277524, ENSG00000220734, DNAJC24, FAM220A, ENSG00000274430,
C2orf15, RIOK1, PRKCA, MOSMO, ST3GAL6, SYNJ2, LRRC27, SUN1, CRY1, ENSG00000272815, NPSR1, PLXNA4-AS2, KPNB1, DKC1, UQCRC2, FHL1P1, ENSG00000201510, ENSG00000283563, RPL18P3, TMEM167B-DT, FADS1, MAP1LC3B, CA10, ZBTB34, ITGA5,
PLEKHA7, SLC16A7, SKP2, LINC01168, ASCC1, RAB11FIP1, RBM12B, ERICH5, PSMG3, LLPH-DT, PURA, OR4S1, AC092916.1, TMOD2, CENPQ, CRCP, ENSG00000268589, CDK10, AP000640.1, ENSG00000205534, ARRB1, SLC25A28, ST20-MTHFS, TSPAN1, S100A16,
C9orf163, GRK6, CFAP61, AL352955.1, SRSF5, SIL1, PDPK1, ENSG00000275348, NSMCE1-DT, FAM86GP, TRIM65, BNIP2, DYNC2LI1, PHF14, CENPN, ENSG00000272647, FBXO45, IL15, MCM4, ATP6V0D1-DT, CYP2F1, TCL1B, GABBR2, SPRR2A, CKS2,
GPR45, AL353801.2, IRF5, DNAJA4-DT, WDR89, PLPP6, ABCA5, CASZ1, AC009961.1, KCTD13, CYTH3, ENSG00000257985, NYAP1, IDE, USP34-DT, DYRK2, SMAD3, GK, MRPS31P5, HARS2, NEIL1, LOC105374428, ENSG00000259054, TOR1AIP1, BAZ2A,
AL358933.1, IL21-AS1, ENSG00000250244, FAM20A, PPHLN1, ERC1, YOD1, SMARCA2, RNU6-1131P, ATP6V1G1P5, AMIGO2, SIN3A, ZNF217, NFATC3, ENSG00000278991, RPS6KB1, LARGE1, MTND1P24, TDP1, SMARCAD1, ZNF337-AS1, SLC24A1, LOC101926956, TMEM79, TPRKB,
CCNO-DT, AC022201.2, RPS6, RMND5B, FLVCR2, ENSG00000230258, CRELD2, SMAD5, CLOCK, CCT3, RPLP0, MAML3, PLEK2, RIOK2, METTL18, LETMD1, ENSG00000269303, ATF2, AKT1S1, ENSG00000258566, RCBTB1, PREPL, BMI1, ENSG00000233098, MIEF2,
METTL8, TMC1, SFXN5, ENSG00000237439, RAB3D, PQBP1, SMDT1, SPC24, ZCCHC7, TVP23B, UBAP2L, MRPL13, KANSL1, GLRX5P3, FAXC, TXNIP, HLA-DMB, CA2, GAB1, ZNF674, TARS2, TIMM23B, BZW1, ALKBH3-AS1, R3HDML-AS1,
CASTOR3P, TMEM126A, CYB5D1, PCBD2, AC123595.2, PRR11, C9orf43, TBL1X, KALRN, ENSG00000280778, TTC7A, ZNF780A, TMBIM6, IARS1, ENSG00000236354, GPHRA, BHLHE40-AS1, C5orf34, ENSG00000239969, TNNT1, ZNF839, TPK1, AC005625.1, AF038458.2, ZNF804B,
TMEM253, ENSG00000100101, AL355075.4, CLN3, KRT8, PRADC1, SNHG17, MAK16, ZNF320, JPT2, LINC01877, H1-0, TRAM1L1, HTATSF1, SLC30A7, OTULIN-DT, ZNF692, SULT1C2, STX4, SYT12, ENSG00000270808, AMN1, MRPL46, EXOC1, LOC107986400,
CYLC2, GTPBP2, TRIM7, LRRC51, ENSG00000257444, ZNF687-AS1, CCN2, ENSG00000258256, PDE4DIPP6, ZNF681, ENSG00000240216, EPCAM, BPNT2, TRIM26, HSPA14, MCFD2, TOR2A, ENSG00000267001, ENSG00000237704, LOC100287808, ENSG00000278408, PPFIA2, SLC41A1, EVL, LIN37,
KPNA1, BICRAL, SPAAR, HGS, C15orf40, AC083880.1, ENSG00000255234, KIF26A, ENSG00000254496, SPRED2, ZNF573, CNPPD1, FBXW11, TRMT112, SRSF11, TOB1-AS1, KCNMB4, ENSG00000227036, AL031275.1, ENSG00000232208, LOC100419977, ENSG00000124224, THSD4, RNU4ATAC, KGD4,
CAV2-DT, NELL2, EMC6, TRIM13, SEC23A-AS1, ATP7A, MIDEAS, VPS13B, LINC02901, ENSG00000231160, ARMCX5, SECISBP2, GINS2, AC006449.6, TMEM260, VWA7, USP22, FLYWCH2, NDUFB3, CEP63, TENT5C-DT, CNPY3, BTD, SRRM2, PTMS,
MSL2, MBTPS1, UVRAG, ENSG00000255330, RNVU1-21, CA12, PLCB4, TMEM44, VCF1, FKBP3, SKIDA1, RNVU1-3, SAAL1, GET1, CCNC, PCNX4, FAM9B, SPAST, ENSG00000223791, GON7, ENSG00000239809, ATL1, AL731571.1, PXMP2, SPACA5,
OSBPL8, KIF9, AL645939.4, IL20, CERKL, RAB40C, ATXN1L, LMAN2L, CCDC91, ENSG00000254114, ATP8A1, CSF1R, DGKG, GALNT4, LINC02643, PDZD9, PIBF1, ZFTRAF1, TIMM13, KBTBD4, ENSG00000213783, ENSG00000241043, RNA5SP20, ADAMTSL4, NDUFAF1,
ENSG00000217801, ENSG00000226973, REPIN1, B4GALNT3, EMC1-AS1, PTK2, TBC1D5, TRMT1, LRRC37A6P, VPS36, TTC32, LINC03065, ZBTB3, KLHDC4, DET1, GORAB, LINC01278, NME6, SPRYD4, RIMKLB, GTF2B, ENSG00000233509, ENSG00000257668, NDUFB5, ZMYND12,
ENSG00000255104, B3GALNT2, ENSG00000261395, ENSG00000247699, ANKRD34A, ZNF263, ENSG00000169093, POLR3F, ERLIN2, PHLDA1, SHC3, ENSG00000256790, EMC3, ENSG00000176007, ZNF490, MIR634, CETN3, PRKCE, ANKMY1, NOTCH2, IKZF3, BRI3BPP1, ARG2, AC106886.3, CYC1,
NFKBIA, LOC124902769, ABHD12, AC008897.3, KIF27, PHTF1, LRRC23, LGALS4, AACS, EXOSC6, USP40, RFX5, PALB2, ECHDC2, DCP1B, ENSG00000236430, SYNE1, PHPT1, ENSG00000237892, LINC01271, METTL5, ENSG00000233937, RN7SKP190, GGCTP1, EDN3,
STAT2, CDH10, CDIN1, WBP4, DPY19L3-DT, COMMD10, RTL8B, CFAP418, IL6ST, ENSG00000247735, HNRNPUL1, ZFAND2A-DT, ARHGAP32, AL158211.3, BRF1, OTUD6B, MTA2, ATP5F1C, RMP24P1, SDHAF1, DRC11L, ATP1B1, ENSG00000225681, CRYZ, RAB36,
SLC14A1, OAZ3, TUBGCP2, EPHA3, OPA1, HOMEZ, PYCR1, MIF, CFAP73, CCDC124, MRPL33, NAA38, LINC01260, ENSG00000226057, TRMT1L, CYP2G1P, RAI14, MED4, ATP5MC1, RNVU1-14, POLR2H, CARD8-AS1, TSEN54, ENSG00000254633, SPATA13,
PTGES3L, GAPVD1, ZNF668, RTL10, FBLN1, PFKP, CAST, G6PD, ABITRAM, CENPL, INTS6, SLC60A2-DT, SUCLG2, PET117, GLUD1P3, CDC42SE1, CLEC16A, HDAC2, NEK4, SH3BP5L, ZSCAN25, PARP12, AC012317.1, COBLL1, STAT4,
HENMT1, MCF2L2, RCC1L, ZSWIM3, CCDC86P2, ENSG00000257289, TMEM9, PEX11B, ADAMTS9-AS1, FAM120B, RSL24D1, LINC02872, BBS7-DT, ATAD5, F12, ZNF213, BFSP1, CDK16, LINC02875, UBFD1, TMEM210, UQCRH, TCF7L1, CHCHD3, TEX26-AS1,
ENSG00000283142, RNA5SP272, ANKRD12, GPBP1, TOB2, SOD2, GPATCH2L, SELPLG, RNA5SP430, PRR27, SMAP2, YARS2, EPOR, NHEJ1, ENSG00000240063, MTARC2, PTGES3P4, LINC01482, AC034102.3, AC135048.3, EDC4, PABPC4, Metazoa_SRP, RUVBL1, STX18-AS1,
RN7SKP160, PAN2, TTC23L, DYRK3-AS1, RFXANK, GOLT1B, BMPR2, EIF4G1, OTUD7B, AL354813.1, AC073878.2, MT-TI, THAP1, CLEC3A, SNHG5, SCAMP1, CANX, TMIGD3, KCNH1, Z93930.2, LOC105378482, ACAA1, ACY3, SCAND3, AP002856.2,
ENY2, ZNF568, ID2-AS1, ENSG00000279283, CYB5B, CPQ, IFI27L1, SPATA9, MYC, AC254633.1, ITPK1, NUP42, ENSG00000225078, KRTAP10-9, AP5Z1, DTYMK, MERTK, MIR762HG, MICA, ABCC13, CCDC137, ERCC6, ERI2, LYPLAL1-DT, RNGTT,
ENSG00000258704, ENSG00000277602, TOMM6, RPRML, SCARNA2, NANS, MISP3, DCAF13, MRPL48, PRKG1-AS1, RAF1, B3GALT9, CAB39, BBX, PRICKLE2-AS1, EHMT1, CBX1, DRAM1, CHMP1A, PRSS27, HSD52, DDX59-AS1, ANKRD42, GCC2, ING5,
RTF2, ID2, FYN, DCTPP1, LTO1, DAP3, CPSF1, ENSG00000223612, TSPAN13, AL031432.3, RPL10AP6, FARSA, DYNC1I1, AC097372.1, MT-TA, ZFYVE28, DSCR9, TFIP11, TTLL13, TSNAX-DT, MIR4277, RAD51B, FOXA3, PCDHGC3, C7orf25,
ZNFX1, LINC02160, MRPL20-AS1, SNTB2, CMAS, KCNIP2, MIR933, CHAMP1, MED9, DOK5, TSEN15, ENSG00000267140, RPS15A, PPP6R1, ENKD1, UBE2E1, LINC00886, ENSG00000168852, NQO2-AS1, ZNF367, ISLR2, NCAPH2, SLC34A3, PYY2, ROPN1L,
LINC01115, ZSCAN16, ENSG00000250118, ENSG00000233825, AC020900.1, ENSG00000136315, TMC5, FST, ENSG00000233996, DIAPH1, ZC3H12A, RECQL5, ENSG00000240180, ENSG00000240006, CD47, MRPL44, CZIB, BEX3, LINC02846, ZNF629, METTL17, PIK3R2, ENSG00000260815, AARS2, USP32,
RICTOR, RNASE4, SRP72, SH3BP5, EPS15-AS1, ZNF786, ZNF485, SIPA1L1, EDIL3-DT, CSTF2T, FBXL19-AS1, LINC00885, EIF3A, PCCA, ZNF623, LOC124902108, BNIP3P29, PLS1, NR4A1, ENSG00000273189, AL356019.1, STK38, RPS27L, PLEKHM3, SNORD13,
ENSG00000261702, AC010223.1, MIR4521, LIN54, VARS2, FBXO24, LDAH, PIGS, CTTN, TTL, CREB5, TSSK6, ENSG00000225975, ENSG00000242097, IL17RB, LRRC37A16P, ERH, THNSL1, USP30, SCN8A, ENSG00000268107, ENSG00000237126, GSTM3, CYRIB, WASH3P,
LINC03002, ENSG00000253913, IFT46, SLC22A5, BTRC, TUBA1A, RHPN1-AS1, ALOX12P2, SMURF1, SMC6, AL139420.2, TRERF1, EPS8L1, ENSG00000253105, YWHAZ, AC243585.2, DPY19L4, BAG3, ENSG00000254286, XRN1, AL360181.2, AC110769.2, PRAME, ENSG00000266202, ENSG00000269139,
RN7SL813P, TVP23A, ANXA2R-AS1, ENSG00000243085, SPAG4, AP3M2, ENSG00000246560, AC053503.5, TXNL4B, CLPTM1L, AC007620.2, MAN2C1, IL25, RNU4-2, ENSG00000260357, AP5M1, C2orf76, AUP1, SIRPA, S100A10, ZNF687, PKN3, VPS26A, STOML2, ENSG00000227634,
KDM8, CEP170, ERICH6, SLC52A2, TTC8, SLC28A2-AS1, HTT-AS, TBC1D9, KMT5B, ZNF613, ZNF408, C8orf44, RNF19A, ARL6IP6, ABCG2, DUTP6, TAOK1, TTC23, ENSG00000235683, RN7SKP175, CLDND2, ENSG00000261147, GRB14, LOC100506235, CHRD,
ZNF76, MYL12B, FASTKD3, ZNF304, AC005332.1, LCT, ZNF701, ZNF778, PDS5A, KRT15, NUDT6, GPRC5A, RFK, CNR1, HINT3, ENSG00000214900, TRAV26-1, DEDD, DYNC1H1, PPP2R3C, IQCK, ERV3-1, CDK20, ZNF398, ENSG00000232630,
MLKL, AKAP6, RETREG2, AL355001.2, CDC42SE2, PTDSS1, CTU1, TATDN3, ELOA-AS1, ALG5, ATP6V0D2, LAS1L, ENSG00000266575, PPP2R5B, MAB21L3, CCT8P1, TRAF2, CLHC1, ZNF114, ENSG00000237786, AC015936.2, ZNF224, HNRNPF, VPS35L, REDIC1,
ITGB3BP, TAF4, PAX8-AS1, HMGN1P5, NAPG, IFNWP18, LRRC41, ENSG00000270775, HCP5, PRKAG1, ACOT12, SETD1A, TTC14-DT, YWHAEP4, ENSG00000258915, SNRPF, SCARB2, UQCC2, PVT1, NPM3, IFT38, FOSL2-AS1, LMAN2, PVR, EFHC1,
TMEM14C, SPATA8, MLF2, SLC25A30, INSC, SPTAN1, ENSG00000174840, SCIN, RSF1, ENSG00000218980, CIP2A, MRPS18C, EMSY, SIRT4, LDAF1, DNAAF9, ELP5, SLK, CIMIP2C, HHAT, SLC7A7, CAD, IFT54, SUGCT, ARPC3,
ARMH3, CTSV, FBXO31, GLI4, RPL8, KCTD10, PSMG1, DTD2, DEPDC5, ENSG00000236021, EEF1A1, PTPRH, ENSG00000225122, CDPF1, ELOF1, ZKSCAN5, MIRLET7I, COQ10A, HDAC7, TOMM20L, ENSG00000279976, LINC-PINT, LOC124902629, DFFA, MMP25,
SCAND3-AS1, AC015802.5, RBM8A, GNA13, RAPGEF3, ENSG00000272721, PIK3R1, TUBA1C, EMG1, SOCS4, MIR153-1, ARHGAP26, FAU, FOXO3, SLC25A5P5, EPHA1, IL23A, SDR16C5, TMEM67, DZIP1L, MRPL9, ENSG00000242440, AC026191.1, DYRK3, AC023310.4,
IFITM10, MAPK6-DT, ABTB3, ASNSD1, SPHK2, ANGPTL8, EPB41L1, PIP4P2, ENSG00000259318, HACL1, ECHDC3, INTS6-AS1, LOC105372480, ZBTB26, ZNF17, COL28A1, DCD, RNH1, ADNP, INTS5, CACNB3, CNTNAP1, HTD2, MANSC1, XPO6,
SLC37A3, GPS2, MICU2, ANKRD66, CHPF, MPHOSPH8, AC005323.1, ANKRD20A18P, PDE6D, AC022364.1, ARHGEF10, UBE2V2, SYT7, SKA3, NCALD, POR, MIR601, DHX38, ZW10, AL157414.1, TMEM187, MYO7A, ENSG00000248278, MCRS1, SLC39A8,
ENSG00000258290, CCT5, SF1, NCOA2, FAM86KP, AP001972.4, ENSG00000280220, ACP3, PHF19, RNU6-377P, ARRDC3, TAF10, WDR45, EMG1-1, EBF1, DNAAF11, CSDE1, HLTF, MED12L, WDR37, R3HDM1, ZNF708, AL008626.1, ENSG00000268510, C6orf62,
INKA2, IRAK1BP1, ANKRD11-DT, KCTD21-AS1, TOP3A, RNF216, ARF3, SNORA21, SPRYD7, RN7SL211P, PAQR4, PLCG1-AS1, LOC112268270, BLOC1S5-TXNDC5, STRN3, LINC01298, TMEM222, AC015726.2, MYEOV, DNTTIP1, LAMTOR5-AS1, AXDND1, ARL8B, RPS11, QARS1,
AL049840.4, AL392046.1, AZI2, ENSG00000272145, TANK, ENSG00000280186, RPL31, RAET1E, NKIRAS1, MANEA-DT, DDX50, SCNN1B, TNRC6A, LURAP1L, ENSG00000267583, KRT85, ENSG00000283549, TNFRSF10D, ANKRD37, RN7SL521P, RAVER2, ENSG00000253945, EFHD1, DDX24, LOC127814295,
ZFHX2, UBA52, LYPLA2, SDHAF3, CUEDC1, TIMP1, ATF1, NBEA, ENSG00000230530, MIR4757, FOSL2, C6orf120, NTHL1, ENSG00000265453, ENSG00000240677, CUL4A, FLAD1, TFIP11-DT, ENSG00000277041, GEN1, CDH13-AS2, PANK2, ZNF319, BMS1P4-AGAP5, ENSG00000269961,
ANKRD30B, HACL2, GSK3B, SMTN, CTNNBL1, MED18, NFATC4, RNF31, ZNF579, GABPB2, SCAT8, NCDN, BCL3, ENSG00000280161, AC016405.2, ENSG00000275294, C17orf75, CWC22, TTC19, MT-TE, AGBL2, ENSG00000269145, MAP3K6, ENSG00000232202, LOC107984948,
AC104534.1, ENSG00000278382, PIDD1, CDR2, SNORA7A, ENSG00000275674, MCL1, CHST8, PKP2, LGALS3BP, C12orf57, CLMN, VMA12, TMEM78, RNVU1-6, ENSG00000262587, ENSG00000064489, ZNF670, ENSG00000253394, FRAS1, FKBP9, OGFOD3, MOSPD3, CALM1, LRCH3,
ENSG00000258082, ENSG00000258674, ELOVL6, PPP1R3D, WDR55, CRYZL2P, RNA5SP532, CEP19, ENSG00000258446, ENSG00000267530, TMED9, SAP18, STK16, FNIP1, ALKBH3, ENSG00000280138, PCBP1-AS1, SPATA17, ENSG00000255892, HSP90AA1, ZNF286A, RECQL, RNF167, SLC22A2, ENSG00000259171,
ENSG00000254732, ENSG00000259992, ENSG00000235166, SLC12A5-AS1, SPACA7, TEX26, C1QTNF7, CIB2, AP3S2, INO80E, ATP6V0D1, CLDN2, UBXN1, ERCC6L2-AS1, ATMIN, SLC9A8, NEO1, RABGAP1L, WFDC3, GOT1, RDH5, AC092674.1, SQLE, ENSG00000228288, ALPK1,
AC064802.1, ENSG00000248884, MIR9-3HG, ENSG00000226427, ATP2B1, SLC31A1, VCPIP1, HSPA2, DDOST, BTF3, RBM27, ENSG00000255073, C6orf89, RAD51AP1, MIR5188, WASHC4, NBEAL2, RPSAP1, HSPA6, TSLIG3B, SLC67A1, ENSG00000250853, NOL12, PDZD8, ENSG00000234102,
METTL3, LINC02572, ZNF841, RORA-AS1, ENSG00000283233, CCZ1B, PGK1, PRXL2C, ADRB1, NTF3, SPATA24, ZNF213-AS1, DAPK1, EXOC8, ZNF865, PNPLA8, ENSG00000249743, ZC3H11A, CD164, PRR29, AAMDC, TRMT2A, LRATD1, TRMO, MEF2A,
FBXL6, DLG1, FRA10AC1, ATG101, DOK4, RPL36P6, RNU1-132P, HSP90AB1, ABR, FUNDC1, GXYLT1, NR5A2, SPIN1, MT-TY, MCTP1, MICAL1, LOC124902453, SELENOK, GOLGA2P5, PRSS22, RAB35, PAK1IP1, MRPL24, HPS6, POLK,
RAB2B, ZSCAN26, OPN3, SYNGR2, LOC105370532, PRDX6-AS1, PDE8B, ENSG00000248503, ENSG00000239405, TMBIM1, ENSG00000196295, SMG8, LOC124902280, MPDZ, AC006027.1, WDR7, BANP, SLC44A2, CIAO2A, FBXO40, FAM53B, CLN6, WWOX, ENSG00000139323, EIF5B,
ANKRD46, CKMT2, NUDT19P4, SLC33A1, AL161937.1, RPL18, RFC3, CHCHD4, AQR, NUF2, CEP95, RNU11, DAB2, GLRX3, SUSD2, NCAPG2, AC079447.1, MCEE, MYSM1, CLCN2, ENSG00000229857, GLB1, BAZ1B, MRPL54, KCNB1,
GAPLINC, ANKFN1, RPL32, SRD5A1, AC092747.1, RPL21, CEP85, SLC35E3, HJV, PYGO2, ZCCHC10, ZNF12, ARVCF, LOC124904048, CD99, ENSG00000258253, SLC44A1, SCD, MAP4K5, FERRY3, LRSAM1, TSNAX, TBC1D3P2, ATP2B4, ENSG00000232480,
SRP68P1, TRAPPC1, AC092143.2, H3-3B, ADAMTS9, PSMB2, PNKD, FALEC, HECTD4, CAPG, ENSG00000186301, BCL2L13, ENSG00000234535, VPS45, PDE8A, METTL13, CLCN6, SEMA3E, PRDM15, THUMPD1, ACY1, ATPAF2, TP53BP2, NGLY1, KMT2A,
CKB, EMB, UIMC1, GPD2, AP4B1, DNAI1, LEMD2, STARD10, EPM2A-DT, KAT6A, LRRC45, ZFHX3-AS1, AL441943.2, ATXN2L, APIP, AC004801.3, NELFB, NAPSA, AC026124.2, RPL24, ENSG00000188185, TRAF1, DDX17, RNA5SP237, ABHD18,
CHORDC1, PAPOLA, CARS2, AP001267.1, NRAS, COQ7-DT, PRELID3B, ARHGEF6, CYYR1-AS1, GCAWKR, TDP2, ZNF669, ING4, NDUFB11, WARS2, PPIE, ZNF566, ENSG00000278999, LOC112268252, RPL23A, ENSG00000238279, PLAGL2, LBR, DGAT1, SPOCK2,
LINC01730, INKA1, SH2D6, ENSG00000226756, ENSG00000213204, PFKFB2, HMBOX1, LITATS1, LIMCH1, DAAM1, ENSG00000278592, PPIAP56, POFUT2, HDHD5-AS1, WASF2, ACOT9, UBE2L3, LOC124903629, ZNF223, RASGRP2, FNTB, NALT1, PPP4R3A, MIATNB, ENSG00000253603,
ARHGAP1, ENSG00000226747, PPP1R9A, IL5, CREBRF, EHD3, ENSG00000279197, ENSG00000283299, ENSG00000271119, SLAMF7, HDAC11, RBM34, ENSG00000279183, LINC02168, SNORD59A, CDK12, RAD51D, RNF185, TFPI, RABGEF1, RNVU1-31, DNAH10, PSMC5, NUP37, ENSG00000105889,
STXBP4, CYP4V2, AATF, TRIP4, ENSG00000253477, FTO, RBKS, NT5C, ENSG00000276784, PKD1, UQCC1, CFL1P1, SLC15A4, C6orf52, BPTF, IDNK, ENSG00000214439, PI4KA, MCAT, CTSD, ENSG00000248807, MAP2K4P1, AC118553.1, ENSG00000255145, NOL11,
IGSF9B, NFX1, PLEKHA6, RHOT2, ENSG00000239445, AC007250.1, MED26, PEF1, HAVCR1, CNBD2, AHCY, ZG16B, CPEB3, ENSG00000257570, LCEP1, ING3, ENSG00000228959, GUCD1, SMIM20, TLK1, TATDN2, ACOT8, ACACB, ENSG00000259251, FHDC1,
CYP2C8, HNRNPH1, ENSG00000272502, MTFR2, RNFT2, AL353708.3, TRPC4AP, OAT, H2BC10, TPST1, SEC23A, VIRMA-DT, ZNF729, ENSG00000226419, RBIS, ANKRD17, ANKRD50, FARP2, EEF2, SLC25A11, STX16, AC016526.4, ENSG00000226853, LINC00710, RPL10,
RNU5B-1, NUDT4, MTHFS, AL020996.1, ANKRD20A11P, IL1R1, XXYLT1, ENSG00000224666, NUTF2, PARLP1, SLC35E1, UBLCP1, MEST, SUCLA2-AS1, FFAR2, AD000671.3, RPL35A, SLC25A36, SCAF8, LSM8, RNVU1-2, CEBPA-DT, NFATC2, CRYGS, ZZEF1,
SPACA6, AC012507.3, UBC, CA3, ENSG00000255121, ABHD2, UNK, LINC01275, UBE2T, GPR156, MYO1B, ENSG00000278952, MCMBP, GRAMD2B, ENSG00000269026, IGSF5, HAUS6, PLAUR, LOC124900275, WDR59, AC010198.1, CLDN23, ENSG00000259555, ESYT2, FCAMR

Factor: SPDEF (SAM pointed domain containing ETS transcription factor)
